lipopolysaccharide receptor complex
Mus musculus, Gene Ontology annotations

A multiprotein complex that consists of at least three proteins, CD14, TLR4, and MD-2, each of which is glycosylated and which functions as a lipopolysaccharide (LPS) receptor that primes the innate immune response against bacterial pathogens.

Identifier: GO:0046696
Synonyms: LPS receptor complex
Parent terms: is a signaling receptor complex; is a membrane protein complex
Aspect: cellular component
Evidence codes: IBA biological aspect of ancestor; IDA direct assay; IEA electronic annotation; ISO sequence orthology; ISS sequence or structural similarity

Genes annotated directly (5):
- Cd14 (CD14 antigen): part of, ISS; IBA; IEA; ISO
- Hspd1 (heat shock protein 1 (chaperonin)): part of, IEA; ISO
- Ly96 (lymphocyte antigen 96): part of, IDA PMID:24380872; IBA; IEA; ISO
- Tlr4 (toll-like receptor 4): part of, ISS; IBA; IEA; ISO
- Tril (TLR4 interactor with leucine-rich repeats): part of, IBA; IEA; ISO
